# regulation of autophagy (GO:0010506)

Organism: Caenorhabditis elegans
Source: WormEnrichr library GO Biological Process GeneRIF
Set type: genes linked to the term through PubMed papers that mention both

Genes (35):
exc-9, lgg-2, skn-1, hpk-1, tald-1, klf-3, rpl-37A, cdc-48.1, nhr-49, atf-7, mtm-3, exo-3, pcm-1, fmo-2, ain-1, lipl-4, hsf-1, bec-1, nhr-62, atg-16.1, atg-18, dnj-27, elt-2, xbp-1, atfs-1,
klf-1, daf-16, phb-1, egl-4, hlh-30, lgg-1, pha-4, pmk-3, atg-16.2, apn-1
